Phenotype: Mixed hearing impairment
Species: Homo sapiens
Database: Human Phenotype Ontology gene annotations
Description: A type of hearing loss resulting from a combination of conductive hearing impairment and sensorineural hearing impairment.
Identifier: HP:0000410
Synonyms: Hearing loss, mixed; Mixed hearing loss
Parent terms: is a Conductive hearing impairment; is a Sensorineural hearing impairment

Genes with this phenotype in their diseases (42):
- ABCC6 (ATP binding cassette subfamily C member 6): Generalized arterial calcification of infancy (ORPHA:51608, occasional)
- AFF4 (ALF transcription elongation factor 4): Cognitive impairment-coarse facies-heart defects-obesity-pulmonary involvement-short stature-skeletal dysplasia syndrome (ORPHA:444077, occasional)
- AMMECR1 (AMMECR nuclear protein 1): midface hypoplasia, hearing impairment, elliptocytosis, and nephrocalcinosis (OMIM:300990)
- AMOTL1 (angiomotin like 1): craniofaciocardiohepatic syndrome (OMIM:621192, 1/1)
- ANKH (ANKH inorganic pyrophosphate transport regulator): craniometaphyseal dysplasia, autosomal dominant (OMIM:123000, 3/3)
- ARSL (arylsulfatase L): Brachytelephalangic chondrodysplasia punctata (ORPHA:79345, frequent)
- B3GALT6 (beta-1,3-galactosyltransferase 6): B3GALT6-related spondylodysplastic Ehlers-Danlos syndrome (ORPHA:536467, occasional)
- CDH11 (cadherin 11): Branchioskeletogenital syndrome (ORPHA:1299, frequent)
- CDK5RAP2 (CDK5 regulatory subunit associated protein 2): microcephaly 3, primary, autosomal recessive (OMIM:604804, 1/1)
- CHD7 (chromodomain helicase DNA binding protein 7): CHARGE syndrome (OMIM:214800)
- COL11A2 (collagen type XI alpha 2 chain): otospondylomegaepiphyseal dysplasia, autosomal recessive (OMIM:215150)
- DVL1 (dishevelled segment polarity protein 1): autosomal dominant Robinow syndrome 2 (OMIM:616331, 3/3)
- ELMOD3 (ELMO domain containing 3): autosomal recessive nonsyndromic hearing loss 88 (OMIM:615429, 6/6)
- ENPP1 (ectonucleotide pyrophosphatase/phosphodiesterase 1): Generalized arterial calcification of infancy (ORPHA:51608, occasional)
- EYA1 (EYA transcriptional coactivator and phosphatase 1): branchiootorenal syndrome 1 (OMIM:113650, 4/17); BOR syndrome (ORPHA:107, frequent); branchiootic syndrome 1 (OMIM:602588); 1 more
- FAM20C (FAM20C golgi associated secretory pathway kinase): lethal osteosclerotic bone dysplasia (OMIM:259775, occasional)
- FBXW7 (F-box and WD repeat domain containing 7): developmental delay, hypotonia, and impaired language (OMIM:620012, 2/35)
- FGF10 (fibroblast growth factor 10): Lacrimoauriculodentodigital syndrome (ORPHA:2363, occasional)
- FGFR2 (fibroblast growth factor receptor 2): LADD syndrome 1 (OMIM:149730); Lacrimoauriculodentodigital syndrome (ORPHA:2363, occasional)
- FGFR3 (fibroblast growth factor receptor 3): Lacrimoauriculodentodigital syndrome (ORPHA:2363, occasional)
- FKBP14 (FKBP prolyl isomerase 14): Ehlers-Danlos syndrome, kyphoscoliotic type, 2 (OMIM:614557, very rare)
- FLNA (filamin A): Frontometaphyseal dysplasia (ORPHA:1826, occasional)
- FLNB (filamin B): spondylocarpotarsal synostosis syndrome (OMIM:272460)
- GDF6 (growth differentiation factor 6): Klippel-Feil syndrome 1, autosomal dominant (OMIM:118100, 5/24)
- GJA1 (gap junction protein alpha 1): craniometaphyseal dysplasia, autosomal recessive (OMIM:218400)
- GJB2 (gap junction protein beta 2): Knuckle pads-leukonychia-sensorineural deafness-palmoplantar hyperkeratosis syndrome (ORPHA:2698, occasional)
- HOXA2 (homeobox A2): bilateral microtia-deafness-cleft palate syndrome (OMIM:612290, 3/3)
- IGBP1 (immunoglobulin binding protein 1): corpus callosum, agenesis of, with impaired intellectual development, ocular coloboma, and micrognathia (OMIM:300472, 1/2)
- KMT2D (lysine methyltransferase 2D): choanal atresia-athelia-hypothyroidism-delayed puberty-short stature syndrome (OMIM:620186, 1/9)
- MAN2B1 (mannosidase alpha class 2B member 1): Alpha-mannosidosis, infantile form (ORPHA:309282, frequent); Alpha-mannosidosis, adult form (ORPHA:309288, occasional)
- MAP3K7 (mitogen-activated protein kinase kinase kinase 7): Frontometaphyseal dysplasia (ORPHA:1826, occasional)
- PAX1 (paired box 1): otofaciocervical syndrome 2 (OMIM:615560, 4/4)
- PIGB (phosphatidylinositol glycan anchor biosynthesis class B): acrofrontofacionasal dysostosis 1 (OMIM:201180, occasional)
- PORCN (porcupine O-acyltransferase): focal dermal hypoplasia (OMIM:305600)
- POU3F4 (POU class 3 homeobox 4): X-linked mixed hearing loss with perilymphatic gusher (OMIM:304400, 3/8)
- PTBP1 (polypyrimidine tract binding protein 1): STAD syndrome (OMIM:621495, 1/1)
- RECQL4 (RecQ like helicase 4): Baller-Gerold syndrome (OMIM:218600, 1/6)
- ROBO1 (roundabout guidance receptor 1): neurooculorenal syndrome (OMIM:620305, 1/7)
- RPS28 (ribosomal protein S28): Diamond-Blackfan anemia 15 with mandibulofacial dysostosis (OMIM:606164)
- SGMS2 (sphingomyelin synthase 2): calvarial doughnut lesions-bone fragility syndrome (OMIM:126550, very rare)
- SIX1 (SIX homeobox 1): branchiootorenal syndrome 1 (OMIM:113650, 4/17); BOR syndrome (ORPHA:107, frequent)
- SIX5 (SIX homeobox 5): BOR syndrome (ORPHA:107, frequent)
